# secretory IgA immunoglobulin complex

Organism: Mus musculus
Source: Gene Ontology annotations
Aspect: cellular component
Evidence codes: IEA electronic annotation; ISO sequence orthology; ISS sequence or structural similarity

A polymeric IgA immunoglobulin complex that is complexed with one chain of secretory component (SC). Polymeric IgA is present in mucosal areas, having been transported via a transcytosis mechanism in mucosal epithelial cells relying on the polymeric Ig receptor, a portion of which then remains bound to the polymeric IgA as secretory component.

Genes annotated directly (2):
- Jchain (immunoglobulin joining chain): part of, ISS; IEA; ISO
- Pigr (polymeric immunoglobulin receptor): part of, ISS; IEA; ISO

Genes annotated directly: part of, ISO (11):
Igkv3-12, Igkv3-2, Igkv18-36, Igkv3-4, Igkv3-5, Igha, Igkv3-10, Igkv3-3, Igkv3-9, Igkv3-7, Igkv3-1

Identifier: GO:0071751
Synonyms: secretory IgA antibody; sIgA antibody
Parent terms: is a polymeric IgA immunoglobulin complex
Child terms with annotated genes: secretory dimeric IgA immunoglobulin complex (2)
